Organism: Homo sapiens
Source: miEAA, GO Annotations indirect mature

microRNAs (63):
hsa-miR-1-3p, hsa-miR-125b-5p, hsa-miR-1297, hsa-miR-1304-5p, hsa-miR-134-5p, hsa-miR-136-5p, hsa-miR-155-5p, hsa-miR-16-5p, hsa-miR-197-3p, hsa-miR-199a-5p, hsa-miR-199b-5p, hsa-miR-214-3p, hsa-miR-219b-3p, hsa-miR-26a-5p, hsa-miR-26b-5p, hsa-miR-296-5p, hsa-miR-302f, hsa-miR-30c-5p, hsa-miR-3116, hsa-miR-3118, hsa-miR-3136-5p, hsa-miR-3167, hsa-miR-324-5p, hsa-miR-331-3p, hsa-miR-335-3p,
hsa-miR-34a-5p, hsa-miR-3672, hsa-miR-3690, hsa-miR-378a-3p, hsa-miR-4302, hsa-miR-4439, hsa-miR-4465, hsa-miR-4513, hsa-miR-4633-5p, hsa-miR-4638-3p, hsa-miR-4676-5p, hsa-miR-4743-5p, hsa-miR-4781-3p, hsa-miR-484, hsa-miR-498-5p, hsa-miR-5003-3p, hsa-miR-5008-5p, hsa-miR-515-5p, hsa-miR-519e-5p, hsa-miR-575, hsa-miR-6089, hsa-miR-6505-3p, hsa-miR-6513-3p, hsa-miR-6516-3p, hsa-miR-653-5p,
hsa-miR-6724-5p, hsa-miR-6761-5p, hsa-miR-6765-5p, hsa-miR-6773-5p, hsa-miR-6807-5p, hsa-miR-6855-3p, hsa-miR-6857-3p, hsa-miR-6864-3p, hsa-miR-744-5p, hsa-miR-873-3p, hsa-miR-874-5p, hsa-miR-876-5p, hsa-miR-877-3p

microRNA set: protein import into mitochondrial intermembrane space (GO:0045041)
